Organism: Mus musculus
Source: Enrichr library MGI Mammalian Phenotype 2017
Set type: genes associated with a phenotype

Genes (17):
Rab38, Spta1, Phf14, Ltbp4, Dkc1, Socs1, Pecam1, Fbn1, Wwtr1, Slc2a10, Crb3, Timp3, Cebpa, Fut8, Glce, Slc35c1, Nabp2

Gene set: MP:0010903 abnormal pulmonary alveolus wall morphology
